Set: Stroke
Species: Homo sapiens
Database: Enrichr library GeDiPNet 2023
Set type: genes associated with a disease
Resource: http://gedipnet.bicnirrh.res.in/

Genes (194):
TGFBI, NR3C1, PTPRG, KCNQ1, GTF2IRD1, FUNDC2, MICAL2, FMNL2, HSD11B2, ABHD2, LINC00624, ABCC6, LRCH1, ITGAV, MECP2, RGS7, MMUT, SUGP1, IL6, FLNA, CHD3, MMP12, PHF20L1, PLAT, IL1B,
ITGB3, ITGA2B, ZAP70, CELSR2, PRPF8, PHACTR1, FOXC1, CCM2, LIMK1, LINC02828, CST3, ZPR1, HBB, TCF7L2, SIK3, ITPK1, TSPAN15, INPPL1, NPPA, GNAQ, GUCY1A1, LDLR, F5, TREX1, LPA,
TNF, POLK, MTHFR, ICAM1, COX7A2L, ASB3, PHF14, PTGS2, NOTCH3, FADS1, KCNK3, JAG1, TBX3, TGFB1, APP, TCF21, ZFHX3, PAOX, NAA25, TPP2, SLC44A2, PKD1L3, FGA, SEMA5B, CASZ1,
XYLT1, SLC5A4, HTRA1, UBE2Z, BAZ1B, PTPRF, WNT2B, TET2, SPSB4, PARK7, IMPA2, GCKR, COL4A1, TBL2, PDE3A, ACAD9, ZCCHC8, EDN1, NAGS, HDAC9, GRHL1, MPL, PLPP3, ANK2, PCNT,
ALB, MAML3, MIR100HG, FTO, WDR12, ZCCHC14, TSPAN2, TNXB, CCDC102B, GLA, SNAP29, CDKN2B-AS1, SH3PXD2A, CARMIL1, COL3A1, CYP11B1, ATP2B1, PLAU, PAPPA2, TULP2, ZNF880, PMF1, PRKAG2, ATXN2, CERT1,
TRIM29, F11-AS1, SH2B3, ILF3, ELN, CXCR3, LIPC, PMF1-BGLAP, MYD88, SMOX, CDKAL1, TSPOAP1-AS1, ALDH2, ADA2, F2, NOS2, SLC39A8, XYLT2, GSDME, CMAHP, IRF1, IL1RN, SMARCA4, ITM2B, EDNRA,
FADS2, ARL6IP6, PLA2G7, SCN5A, PRKCH, LIPC-AS1, HTR4, PITX2, JAK2, CLIP2, PLCG1, ENG, RFC2, FOXF2, RNF43, VKORC1, ACE, GTF2I, SLC7A13, MT-TL1, ABO, GYS1, NKX2-5, VHL, PRG3,
MYH11, SLC19A2, ZC3HC1, SLC30A3, APOA1, CEACAM20, AGXT, PIK3CA, ALDH1A2, WDFY4, SOD1, UCP2, CDK6, PROCR, CBS, NOS3, PRKAA2, ALOX5AP, SPINK2
